VCP-NPL4-UFD1 AAA ATPase complex
Dictyostelium discoideum, Gene Ontology annotations

A multiprotein ATPase complex required for the efficient dislocation of ER-lumenal degradation substrates, and their subsequent proteolysis by the proteasome. In budding yeast, this complex includes Cdc48p, Npl4p and Ufd1p proteins. In mammals, this complex includes a hexamer of VCP/p97 (a cytosolic ATPase) and trimers of each of its cofactors UFD1L and NPL4 (NPLOC4) (e.g. a 6:3:3 stoichiometry).

Identifier: GO:0034098
Synonyms: p97-Ufd1-Npl4 complex
Parent terms: is a membrane protein complex; is a endoplasmic reticulum protein-containing complex; part of endoplasmic reticulum membrane
Aspect: cellular component
Evidence codes: IBA biological aspect of ancestor

Genes annotated directly: part of, IBA (4):
ufd1, npl4, DDB_G0282241, DDB_G0282215
